# ZNF132 (zinc finger protein 132)

Organism: Homo sapiens
Source: ChEA3 tissue library, brain
Content: genes co-expressed with the factor in samples of this tissue

Co-expressed genes (300):
SMIM11P1, CTC-436P18.5, OR6K3, MEAF6P1, RP13-16H11.9, MRPL15P1, HIF1AP1, AC152010.1, TRIM43CP, TBC1D3P5, CLDN20, RP11-844P9.4, RP11-767C4.1, DCLRE1CP1, GEMIN8P4, GAPDHP66, RP11-578F21.10, NCF1C, AHCYP4, NPVF, ATG12P2, REV3L, AC006116.22, HMGB1P30, DNASE2B,
RP11-64C12.9, IL1RAPL1, GNAT1, ERVW-1, TUBB8P1, SDCBP, PSMC1P6, RP5-878I13.2, SRGAP2C, PTPRZ1, KDM5A, RP11-151G12.2, ZBTB37, CHD9, REXO1L12P, AKR1C6P, NKRF, RP11-1365D11.1, ADH5P3, OGA, NLGN4Y, MIR9-1HG, RAPGEF2, DDAH1, MYORG,
PTCD3, APC, COPG2, EYA4, SAR1B, RP11-337C18.4, SEPTIN7, POU6F1, AL109923.1, GPD2, NBPF14, RIF1, ZSCAN30, HHIPL1, PRKCA, RPL7P42, ANKRD53, FP325317.1, SLC1A3, VSTM5, APOL4, ZMYM2, PIN1P1, TMCC1, ATP2B4,
MTND6P24, RAB30, ADGRB3, USP31, CAPS2, KLF12, EIF4EBP1P1, AC007256.5, MTND4P3, RP11-548K12.9, MAP2, SNX13, SPIRE1, ZFP3, CUL5, TCF4, UGT2B7, ZNF638, TMBIM6, SETD2, TAF9BP1, RP11-359H18.2, ZNF799, SOX6, DPYSL2,
DMTF1, ZFYVE26, TRAPPC8, AMZ2P2, NTAN1P3, RP11-673C5.1, LRRTM3, AC004945.1, ZNF528, CTC-421K24.1, CPD, SORBS1, SPRY1, MPDZ, XPNPEP1, EPG5, AHCTF1, RP11-390P2.2, ZNF436, PGK2, SLC35F1, SNTG1, ATP5MC1P3, ARHGAP21, GGNBP1,
AF186192.5, ELOVL2, RDH16, WDFY3, AC008072.1, ALPK1, COLGALT2, RGL1, ATM, CREB5, ABCC9, SLC26A5, USP24, RPL23AP94, RAP2A, TANC2, ASTN2, MACF1, RP11-369K16.1, SLC35F4, IFT46, GLULP4, FRYL, YPEL5, LRP4,
NFX1, BMP2KL, NBAS, SOX9, SLC51A, PHLPP1, OBI1, TRAPPC11, BMS1P1, MYO9A, CELF2, P2RY6, CLOCK, CYP4V2, PDPR, SUB1, TIGD1, OR7E47P, SNRPGP10, MINDY3, NR2C2, HTN3, SLC22A25, PRIMPOL, RP3-347M6.1,
DDX6, DUX4L50, ANK2, KAT6B, MAMDC2, GPM6B, NUDT3, XX-CR54.1, CEP128, ATF7, GHRL, PRTFDC1, FMN2, SHC4, ANKZF1, AC011295.1, MCCC1, GSTT2B, BICRAL, ERCC6, SRGAP2B, AC005517.3, SNX14, DENND5A, PTGFRN,
TRPS1, PIK3C3, AC007237.2, RFX3, NBEA, MYO1E, NFIA, SIPA1L1, MCTP1, ZNF532, FAM171B, GPR12, ANO5, SCN1A, DCTN4, VPS13C, ZNF410, FGD3, GRIA3, PPIAP27, RBM22P4, CORO2B, GADL1, BMPR2, GRIA1,
LGALS12, CTD-2207L17.1, CPEB4, FABP7, ZNF292, DUXAP9, MEGF10, SACS, CCNYL2, RP11-419C5.2, CACNB2, ACSM2B, PTPRM, KBTBD2, PTPN4, AP002962.1, RNF6, LRRC72, TMEM132B, PPARGC1B, SUPT7L, CCDC93, USP4, ETV5, MATR3,
SCHIP1, RP11-572P18.1, SMG1P5, CDK3, FRK, CPLANE1, HECTD1, DSCAML1, BIRC6, CCDC88A, UNC5D, MEGF9, RBL2, RP11-111K18.1, GPR151, FUT9, RUFY3, TOGARAM1, HSDL2, PRAMEF19, AC093166.1, ZC3H12C, FTO, ZMAT1, FAM241A,
LDHB, MED12L, AC079753.4, DDX60L, UBE3B, ANKRD36BP2, CTBP2P3, ROBO2, IGLVI-56, RBPJ, ZNF135, RP11-1070A24.1, HTR1B, CSNK1A1, KAT2B, KIF1B, ATP10B, RNF180, RBM5, ARAP2, KRT18P31, NHSL1, FAM117B, MASP1, LRP8
